10-hydroxy-9-(phosphonooxy)octadecanoate phosphatase activity
Bos taurus, Gene Ontology annotations

Catalysis of the reaction: (9S,10S)-10-hydroxy-9-(phosphonooxy)octadecanoate + H2O = (9S,10S)-9,10-dihydroxyoctadecanoate + phosphate.

Identifier: GO:0033885
Synonyms: (9S,10S)-10-hydroxy-9-(phosphonooxy)octadecanoate phosphohydrolase activity
Parent terms: is a phosphatase activity
Aspect: molecular function
Evidence codes: IEA electronic annotation

Genes annotated directly (1):
- EPHX2 (epoxide hydrolase 2): enables, IEA
